dap10
Homo sapiens, Harmonizome dataset GeneRIF Biological Term Annotations

Set type: biological term
Association: gene-biological term associations from literature-supported statements describing functions of genes
Measurement: association by literature curation

Genes (7):
- AGER (advanced glycosylation end-product specific receptor)
- HCST (hematopoietic cell signal transducer)
- KIR2DS2 (killer cell immunoglobulin like receptor, two Ig domains and short cytoplasmic tail 2)
- KLRK1 (killer cell lectin like receptor K1)
- TGFB1 (transforming growth factor beta 1)
- TYROBP (transmembrane immune signaling adaptor TYROBP)
- VIP (vasoactive intestinal peptide)
